# familial hyperinsulinemic hypoglycemia 3

Organism: Saccharomyces cerevisiae S288C
Source: Alliance of Genome Resources disease annotations
Evidence codes: IEA electronic annotation

A hyperinsulinemic hypoglycemia characterized by autosomal dominant inheritance of a reduced threshold for insulin release and hypoglycemia induced by fasting or protein rich meals that has material basis in activating mutations in the GCK gene on chromosome 7p13.

Associated genes (4):
- EMI2 (putative glucokinase): implicated via orthology, IEA based on GCK (Hsa), Gck (Mmu)
- HXK2 (hexokinase 2): implicated via orthology, IEA based on GCK (Hsa), Gck (Mmu)
- HXK1 (hexokinase 1): implicated via orthology, IEA based on GCK (Hsa), Gck (Mmu)
- GLK1 (glucokinase): implicated via orthology, IEA based on GCK (Hsa), Gck (Mmu)

Identifier: DOID:0070216
Synonyms: HHF3; hyperinsulinemic hypoglycemia due to glucokinase deficiency; hyperinsulinism due to glucokinase deficiency
Parent terms: is a autosomal dominant disease; is a hyperinsulinemic hypoglycemia
